ELK3 (ETS transcription factor ELK3)
Homo sapiens, ChEA3 tissue library, urinary

Content: genes co-expressed with the factor in samples of this tissue

Co-expressed genes (300):
SERPINB8, ETS1, CSGALNACT2, LRRC8C, TM4SF1, INHBA, RASA3, SH3BGRL3, PTPN12, CXCL2, TES, NT5E, ANXA2, MSN, SNX9, PHLDA1, PANX1, MAMLD1, MAP1LC3B, MAP4K4, LUZP1, CDK17, TPM4, PPP3CC, CXCL3,
FRMD6, TMOD3, TNFAIP3, ABI1, PLAUR, RFX8, CLDND1, HIVEP2, STAM, EMP1, MYO5A, GEM, LHFPL2, UPP1, ITPRIP, CCL20, ELL2, TNFRSF10A, CXCL1, NAV1, NFIL3, CSF3, IL24, RAB31, ANXA5,
LRRFIP1, AC108463.2, SNAI2, PTPRE, ASAP1, KLF7, BCL10, F2R, PALM2AKAP2, STK17A, CXCL8, ELF1, NKX3-1, TIMP1, PMP22, TNFRSF10D, SEC24D, AKAP12, LIMS1, GPR68, ITGB1, CYLD, SPRY2, HIVEP1, FHIP2A,
MYL12A, CCL2, CD44, MSANTD3, MEDAG, CTTNBP2NL, S100A10, PITPNC1, MCTP1, LRRC8A, B3GNT5, NFKB1, SERPINB2, ITGA5, UFM1, BCAP29, JAK1, SSH1, RAB6A, BMP2, RHOJ, XYLT1, CTD-2262B20.1, ANTXR2, CDCP1,
IL2RA, SWAP70, PAK2, UBAP1, ZC3H12C, SERPINB9, ANXA3, NFKBIA, KPNA4, S100A16, PRDM1, CHST15, PLEK2, MMP19, SPRY4, IL1B, ITGA2, GLIS3, SOX7, HBEGF, SMAD1, DNMBP, NRP2, MYO1B, SH3PXD2B,
CLMP, PDE4B, STK10, FEM1C, KLHL5, ARPC2, ARHGAP21, CD55, RFTN1, HBP1, TLR2, ARSJ, CFAP161, CD93, CAPN2, FMNL3, PTGS2, UBE2J1, EDN1, SMURF2, RP11-872D17.8, VEGFC, IL31RA, LURAP1L, ZSWIM6,
ZEB1, WWTR1, SERTAD2, SYNJ2, RAB7A, BCAR3, KCMF1, L3MBTL3, AKAP13, CALCRL, MAP2K1, BIRC2, TREM1, JMJD1C, THAP2, DOCK9, RP1-186E20.1, EOGT, CTD-2010I16.1, NGF, PRNP, OPN3, CHSY1, GLIPR1, ADAMTS9,
CD109, CAV2, CDK2AP1, SLC12A6, CCL7, PPTC7, TMEM158, EHD2, FOXL1, RSU1, ZNF438, STC1, LRCH1, MAP4K5, CAP1, YIPF5, RIPK2, MOB3A, CLEC2B, AGFG1, AC008522.1, FJX1, ANXA2P2, YES1, CHMP1B,
KCTD10, SRGN, PDE3A, HIF1A, FOSL1, THSD1, KCTD9, ERI1, SERINC3, ELMO2, PARVA, TNFRSF6B, MTMR6, TMEM71, CCL3, ATP5MFP6, SAMD4A, ABCA1, HDAC9, CBL, PTHLH, TNFRSF12A, SEC24B, CNST, CMA1,
S1PR1, SH2B3, SMOX, LIF, CHST11, CCSER2, NRBP1, SDCBP, GASK1B, TLL1, CLIC1, IL33, IL11, SEC31A, CTC-287O8.1, CSGALNACT1, IRF2, SLFN5, SNAP23, GS1-124K5.12, RAB32, ARID5B, TGFBR2, CD59, RP2,
RALA, ITGA6, SNAI1, BZW1, CCDC50, FBLIM1, RNF145, RPL7P32, BDKRB1, AQP9, MXD1, OR5B21, NFATC2, ICAM1, SLC9B2, TSLP, GS1-115G20.2, S100A11, FAM180A, RAB22A, IER3, TMCC3, LIPN, SH3KBP1, EMP3,
RNF111, IRAK3, IL6, RPSAP52, CAV1, TGFB3, PDLIM4, ACTR3, MYCT1, TRBV12-4, REEP3, ARF4, LCP1, AC093616.4, TUT7, CDC42SE2, SELE, SNAPC1, RAC2, TNFAIP1, PABPC1P3, SPHK1, MMP2, ERN1, CCL3L3
